negative regulation of tumor necrosis factor superfamily cytokine production
Sus scrofa, Gene Ontology annotations

Any process that stops, prevents or reduces the frequency, rate or extent of tumor necrosis factor superfamily cytokine production.

Identifier: GO:1903556
Synonyms: down regulation of TNFSF cytokine production; down regulation of tumor necrosis factor superfamily cytokine production; down-regulation of TNFSF cytokine production; down-regulation of tumor necrosis factor superfamily cytokine production; downregulation of TNFSF cytokine production; downregulation of tumor necrosis factor superfamily cytokine production
Parent terms: is a negative regulation of cytokine production; is a regulation of tumor necrosis factor superfamily cytokine production
Regulates: negatively regulates tumor necrosis factor superfamily cytokine production
Child terms with annotated genes: negative regulation of tumor necrosis factor production (31); negative regulation of tumor necrosis factor (ligand) superfamily member 11 production (1)
Aspect: biological process
Evidence codes: IEA electronic annotation

Genes annotated directly (1):
- CD274 (CD274 molecule): involved in, IEA

Further genes annotated to more specific terms (32):
- LBP (lipopolysaccharide binding protein)
- AKAP8 (A-kinase anchoring protein 8)
- HAVCR2 (hepatitis A virus cellular receptor 2)
- NLRC3 (NLR family CARD domain containing 3)
- ARG2 (arginase 2)
- PTPN6 (protein tyrosine phosphatase non-receptor type 6)
- IL27RA (interleukin 27 receptor subunit alpha)
- RARA (retinoic acid receptor alpha)
- ELF4 (E74 like ETS transcription factor 4)
- TLR6 (toll like receptor 6)
- GAS6 (growth arrest specific 6)
- CD24
- ILRUN (inflammation and lipid regulator with UBA-like and NBR1-like domains)
- GHSR (growth hormone secretagogue receptor)
- CACTIN (cactin, spliceosome C complex subunit)
- THBS1 (thrombospondin 1)
- TREM2 (triggering receptor expressed on myeloid cells 2)
- MC1R (melanocortin 1 receptor)
- GHRL (ghrelin and obestatin prepropeptide)
- C5AR2 (complement C5a receptor 2)
- CIDEA (cell death inducing DFFA like effector a)
- NR1H4 (nuclear receptor subfamily 1 group H member 4)
- TNFAIP3 (TNF alpha induced protein 3)
- ARRB2 (arrestin beta 2)
- LTF (lactotransferrin)
- ADIPOQ (adiponectin, C1Q and collagen domain containing)
- NFKBIL1 (NFKB inhibitor like 1)
- TLR4 (toll like receptor 4)
- FXR1 (FMR1 autosomal homolog 1)
- PTPN22 (protein tyrosine phosphatase non-receptor type 22)
- SLAMF1 (signaling lymphocytic activation molecule family member 1)
- BPI (bactericidal permeability increasing protein)
